protein-containing complex localization to centriolar satellite (GO:0140706)
Mus musculus, miEAA, GO Annotations indirect mature

microRNAs (1):
mmu-miR-425-5p
